Organism: Homo sapiens
Source: Enrichr library Rummagene transcription factors
Set type: gene sets mined from supplementary tables of open-access papers
Resource: https://rummagene.com/

Genes (38):
PAX7 PAX8 PBRM1 PBX1 PCBP1 PCM1 PCSK7 PDCD10 PDCD1LG2 PDE4DIP PDGFRA PDGFRB PER1 PEX5 PGAP3 PHF1 PHF6 PICALM PIK3C2B PIK3CA PIK3CB PIK3CD PIK3CG PIK3R1 PIK3R2
PIP5K1A PKHD1 PKLR PLAG1 PLCE1 PLCG1 PLEC PLEKHG5 PML PMS1 PMS2 POT1 POU2AF1

Set: PMC7068927-12885 2020 6709 MOESM1 ESM.docx-2-PAX5 PAX5
Study: PMC7068927
